Set: HCC1806_BREAST
Species: Homo sapiens
Database: Harmonizome dataset CCLE Cell Line Proteomics
Description: Breast Ductal Carcinoma In Situ cell line (Cancer Cell Line Encyclopedia)
Link: https://depmap.org/portal/cell_line/HCC1806_BREAST
Set type: cell line
Association: gene-cell line associations by differential expression of genes across cell lines
Measurement: protein expression by mass spectrometry

Genes (340):
DLGAP4 TRPT1 SYNJ1 RABGAP1L SYNJ2 FNTB PHLPP1 RFXANK NIT1 CCDC32 CAAP1 SIGIRR SEM1 ADSS1 ATPAF2 SCN11A TMEM132A CLIC4 CCDC61 CCS TSPO NT5C3B CSN1S1 MAPK14 CASP2
ALG6 NR2C1 COMMD6 TTC39C HLCS MIEN1 PGLS KLC1 TIGAR MAPK7 PFDN6 TRAF4 PDCD5 MOCS2 EIF3M CEP78 TDP1 BCL2L1 CDCA2 PTPRJ MEX3A CTNND2 TBC1D17 CPSF2 PTMA
PAWR TP53BP2 SMS PITX3 PSD3 PHKA2 SLC7A6OS SFN RPL31 ANKRD28 FAM133B FANCA PTPA NEK6 LYRM1 TRRAP RBM5 AP2A2 PARP2 EAPP PNPO SGTB EREG GMFB ATXN3
NPEPL1 TROAP LSM14A ANXA1 PIGG BCAP31 AKR7A3 PIK3C2B GALNT7 VIPAS39 CCND1 GET1 FAT4 MAPKAPK2 SERPINB4 TRMT61A RXRB SLC67A1 TYMS PHAX TTC5 DNAAF2 GLMP DBR1 AGA
RIDA EVI5 KRI1 ISCA1 TUBB3 NRDC MYH7B SPATA20 CNNM2 DENR RTN1 NUMA1 RRM2B ITSN1 PRPF3 ZKSCAN8 MED9 PHIP SEPTIN6 FADS3 GNPDA1 RPL8 PSMA8 SREK1 NUDCD3
VPS37A VCL USP8 GNA11 UCHL3 PAFAH1B2 VWA1 TBC1D1 ERAL1 AGAP1 PRPH CYP27A1 PSRC1 PODXL2 AK5 ZNF277 FAM114A2 C2orf68 PPP1R12A COPB1 PSME3 MCM3AP BLTP1 NCOA5 FDX2
USP28 SPANXB1 PPP3CB ACAP3 PEX19 BACE2 MED4 ITGA2B CLEC16A UBQLN1 TMEM237 PIN4 HSPBAP1 SIGMAR1 SV2A CTTN VDAC3 KARS1 TPM2 GLRX MGME1 MYO18A SPTBN2 DNM2 RBPMS2
AMMECR1 TGM2 PEX6 UGP2 AFG3L2 PPP2R1B PRKAG2 MT1G CXADR ARF3 GUK1 MGAT4B CDK5 HPS3 ELMO3 LOXL2 FBXO4 TUBA3C PAFAH1B3 POLR2D MPI VTA1 ATP5MJ CISD2 XPNPEP1
TANGO2 RPRD2 PRKD3 ACYP1 SAAL1 PKLR RNF185 NFIL3 DES EPB41L5 MSI2 SEMA3B ANKRD16 UBQLN3 CADM1 HLA-B PLEKHO2 FBRS DNPEP CTNNBIP1 ALOX5 ZNF652 CAB39L RNH1 SERPINI1
ANKRD40 ACP1 ARSA ENPP1 CHML MYO1E PIN1 PLP2 PCOLCE RDX MIER3 KYAT1 LIMD1 PATJ DRG2 HBP1 FARSA ACTR3 RANBP1 GFPT1 FKBP1A OSBPL8 RACK1 FZD7 SEC24B
AVL9 GFUS RPL12 AP4E1 CCN3 ZFPM1 CDK11A LSP1 SLC25A21 EIF2B4 TAMM41 RAE1 PSMD7 CFL2 TRIP12 NDUFB6 NAA30 SH3GLB2 AMPH POLG CHCHD7 PPP2R5E RAB2B STAG2 CSTF2T
CDH6 TECPR2 ARHGAP26 EMP3 NOAZFP FMR1 SAR1A CTPS2 MRPL41 APEH EVI2B ACBD6 SLC35E1 POLR2B C18ORF21 CPAP YKT6 ALDH1L1 MACF1 SCLY RPS10 TNIP1 ARGLU1 SRSF10 NCKAP1
SNX4 ARMC1 WIZ TNIK GSPT1 PPFIBP2 PLXNA2 MVD MAPK8 SSNA1 HYI MTCO2P12 HERC1 SDC4 MAP2K3 IKBKB CCNB2 WDFY2 HSDL1 CAMKMT HOOK1 GPD1L PSMF1 WDR35 BIN2
ECPAS MRNIP RSU1 TOMM34 AUTS2 MRPL44 PDP1 HOOK3 CYSTM1 DNAJC7 ERP44 HDAC4 ANKS1A SQSTM1 RBMY1B
